# PIK3CA (phosphatidylinositol-4,5-bisphosphate 3-kinase catalytic subunit alpha)

Organism: Homo sapiens
Source: KEA3, mentha library
Content: binding partners from mentha

Interacting proteins (86):
ADAP1 AKT1 AMBP APPL1 ARHGEF1 ATP5IF1 ATR BEX1 BEX2 CBL CD28 CD40 CRK CYTH2 CYTH3 DDX5 DEFA5 DGKZ DNAJB6 DPY30 EFNB2 ERBB3 ESR1 FANCC FASLG
FBP2 FLRT1 FTL GALNT12 GNAQ GNB1 GRB2 GSN HAVCR2 HDAC1 HRAS IL13RA2 IL20RA IL24 IRS1 IRS2 IRS4 ITIH1 KIT KRAS LCK MANSC1 MAP2K1 NEDD9 NLGN3
NOTCH1 NTRK1 PCBP1 PDGFRA PDK1 PIK3CA PIK3R1 PIK3R2 PIK3R3 PSMC3IP PTK2 RAC1 RASD2 RASGRP3 RNF19B RPS20 SFRP4 SGK1 SMAD2 SMAD3 SQSTM1 STAT1 SUN2 THRSP TMEM52B
TMOD1 TNFRSF1A TNFSF13 TSPAN14 UBTF UFD1 UMPS VARS2 WDR5 YWHAH ZDHHC1
